# GO0006090 pyruvate metabolic process

Organism: Mus musculus
Source: miEAA, miRWalk GO mature

microRNAs (2):
- mmu-miR-26a-5p
- mmu-miR-324-3p
